# Cardiac Allograft Vasculopathy

Organism: Rattus norvegicus
Source: Rat Genome Database disease ontology annotations
Evidence codes: IEP expression pattern; ISO sequence orthology

Development of coronary artery disease in the arteries of the transplanted heart.

Genes annotated directly (3):
- F3 (coagulation factor III, tissue factor): IEP PMID:9916935
- Hnrnpk (heterogeneous nuclear ribonucleoprotein K): ISO PMID:21489814
- Pdgfd (platelet derived growth factor D): ISO PMID:19213942

Identifier: DOID:9000612
Synonyms: cardiac transplant vasculopathy; CAV; transplant coronary artery disease
Parent terms: is a coronary artery disease; is a Chronic Allograft Dysfunction
